Organism: Homo sapiens
Source: Harmonizome dataset HMDB Metabolites of Enzymes
Set type: metabolite
Association: protein-metabolite associations by manual literature curation
Measurement: association by literature curation

Genes (34):
- APOA1 (apolipoprotein A1)
- APOA4 (apolipoprotein A4)
- APOA5 (apolipoprotein A5)
- APOB (apolipoprotein B)
- APOC3 (apolipoprotein C3)
- APOE (apolipoprotein E)
- CD36 (CD36 molecule (CD36 blood group))
- CEL (carboxyl ester lipase)
- CES1 (carboxylesterase 1)
- CETP (cholesteryl ester transfer protein)
- CPT1A (carnitine palmitoyltransferase 1A)
- CPT1B (carnitine palmitoyltransferase 1B)
- CPT2 (carnitine palmitoyltransferase 2)
- DGAT1 (diacylglycerol O-acyltransferase 1)
- DGAT2 (diacylglycerol O-acyltransferase 2)
- LIPA (lipase A, lysosomal acid type)
- LIPC (lipase C, hepatic type)
- LIPE (lipase E, hormone sensitive type)
- LIPF (lipase F, gastric type)
- LIPG (lipase G, endothelial type)
- LPL (lipoprotein lipase)
- MGLL (monoglyceride lipase)
- MOGAT1 (monoacylglycerol O-acyltransferase 1)
- MOGAT2 (monoacylglycerol O-acyltransferase 2)
- MOGAT3 (monoacylglycerol O-acyltransferase 3)
- MTTP (microsomal triglyceride transfer protein)
- P4HB (prolyl 4-hydroxylase subunit beta)
- PLB1 (phospholipase B1)
- PNLIP (pancreatic lipase)
- PNLIPRP1 (pancreatic lipase related protein 1)
- PNLIPRP2 (pancreatic lipase related protein 2 (gene/pseudogene))
- PNPLA3 (patatin like domain 3, 1-acylglycerol-3-phosphate O-acyltransferase)
- PNPLA4 (patatin like domain 4, phospholipase and triacylglycerol lipase)
- SLC27A1 (solute carrier family 27 member 1)

Set: TG(20:3n6/o-18:0/22:4(7Z,10Z,13Z,16Z))
Link: http://www.hmdb.ca/metabolites/HMDB54004
